Erysiphe quercicola: curated Gene Ontology annotations
Source: UniProt-GOA
Evidence codes: IC inferred by curator; IDA direct assay; IGI genetic interaction; IMP mutant phenotype

L-phenylalanine biosynthetic process (biological process, GO:0009094)
- CMU (Chorismate mutase): involved in, IGI with UniProtKB:P32178 PMID:33010586

L-tyrosine biosynthetic process (biological process, GO:0006571)
- CMU: involved in, IGI with UniProtKB:P32178 PMID:33010586

chorismate metabolic process (biological process, GO:0046417)
- CMU: involved in, IGI with UniProtKB:P32178 PMID:33010586

effector-mediated suppression of host salicylic acid-mediated innate immune signaling (biological process, GO:0140502)
- CMU: involved in, IDA PMID:33010586

chorismate mutase activity (molecular function, GO:0004106)
- CMU: enables, IDA PMID:33010586; enables, IGI with UniProtKB:P32178 PMID:33010586; enables, IMP PMID:33010586

cytoplasm (cellular component, GO:0005737)
- CMU: located in, IGI with UniProtKB:P32178 PMID:33010586

extracellular region (cellular component, GO:0005576)
- CMU: located in, IGI with UniProtKB:P32178 PMID:33010586

host cell cytoplasm (cellular component, GO:0030430)
- CMU: located in, IC PMID:33010586
